Compound: PD014294
Species: Homo sapiens
Database: Probes & Drugs

Targets (6):
- ALDH1A1 (aldehyde dehydrogenase 1 family member A1): biochemical pActivity 4.6
- FBXO3 (F-box protein 3): biochemical pActivity 5.1
- KDM4E (lysine demethylase 4E): biochemical pActivity 4.9
- MAPT (microtubule associated protein tau): biochemical pActivity 4.6
- PKM (pyruvate kinase M1/2): biochemical pActivity 5.1
- TGR: biochemical pActivity 4.25
